Set: 18959789-Table4
Species: Homo sapiens
Database: Harmonizome dataset GeneSigDB Published Gene Signatures
Study: PMID:18959789
Link: http://genesigdb.org/genesigdb/signaturedetail.jsp?signatureId=18959789-Table4
Set type: PubMedID
Association: gene-PubMedID associations by PubMedID of publication reporting gene signature
Measurement: association by data aggregation

Genes (10):
- WFDC1 (WAP four-disulfide core domain 1)
- SP110 (SP110 nuclear body protein)
- ABCG2 (ATP binding cassette subfamily G member 2 (JR blood group))
- SYK (spleen associated tyrosine kinase)
- CHN1 (chimerin 1)
- GAS6 (growth arrest specific 6)
- EIF5A2 (eukaryotic translation initiation factor 5A2)
- ITPA (inosine triphosphatase)
- MICA (MHC class I polypeptide-related sequence A)
- FNBP1 (formin binding protein 1)
